# calcium import into the mitochondrion

Organism: Macaca mulatta
Source: Gene Ontology annotations
Aspect: biological process
Evidence codes: IBA biological aspect of ancestor; IEA electronic annotation

A process in which a calcium ion (Ca2+) is transported from the cytosol into the mitochondrial matrix.

Genes annotated directly (3):
- MICU2 (mitochondrial calcium uptake 2): involved in, IEA; IBA
- MCUB (mitochondrial calcium uniporter dominant negative subunit beta): involved in, IBA
- MICU1 (mitochondrial calcium uptake 1): involved in, IEA; IBA

Genes annotated directly: involved in, IEA (4):
- AFG3L2 (AFG3 like matrix AAA peptidase subunit 2)
- MAIP1 (matrix AAA peptidase interacting protein 1)
- SLC25A12 (solute carrier family 25 member 12)
- SLC25A23 (solute carrier family 25 member 23)

Genes annotated directly: involved in, IBA; IEA (4):
SMDT1, MICU3, MCUR1, MCU

Identifier: GO:0036444
Synonyms: calcium ion transmembrane import into mitochondrion; mitochondrial calcium uptake
Parent terms: is a mitochondrial calcium ion transmembrane transport
